Organism: Gallus gallus
Source: Gene Ontology annotations
Aspect: biological process
Evidence codes: IEA electronic annotation

Genes annotated directly (1):
- FOXP1 (forkhead box P1): involved in, IEA

Further genes annotated to more specific terms (2):
- CD34 (CD34 molecule)
- ISL1 (ISL LIM homeobox 1)

GO term: regulation of macrophage colony-stimulating factor production
Any process that modulates the frequency, rate or extent of macrophage colony-stimulating factor production.
Identifier: GO:1901256
Synonyms: regulation of M-CSF production
Parent terms: is a regulation of cytokine production
Regulates: regulates macrophage colony-stimulating factor production
Child terms with annotated genes: regulation of granulocyte colony-stimulating factor production (2); positive regulation of macrophage colony-stimulating factor production (2)
